Organism: Homo sapiens
Source: Gene Ontology annotations
Aspect: biological process
Evidence codes: IDA direct assay; IEA electronic annotation; IMP mutant phenotype; ISS sequence or structural similarity

Genes annotated directly (6):
- DMTN (dematin actin binding protein): involved in, ISS; IEA
- GDI1 (GDP dissociation inhibitor 1): involved in, IMP PMID:23815289
- INPP5K (inositol polyphosphate-5-phosphatase K): involved in, IDA PMID:12556481
- ITGB1BP1 (integrin subunit beta 1 binding protein 1): involved in, IDA PMID:11807099
- KCNE1 (potassium voltage-gated channel subfamily E regulatory subunit 1): involved in, ISS
- USP17L2 (ubiquitin specific peptidase 17 like family member 2): involved in, IMP PMID:19188362

GO term: negative regulation of protein targeting to membrane
Any process that decreases the frequency, rate or extent of the process of directing proteins towards a membrane, usually using signals contained within the protein.
Identifier: GO:0090315
Parent terms: is a negative regulation of cellular process; is a regulation of protein targeting to membrane; is a negative regulation of establishment of protein localization
Regulates: negatively regulates protein targeting to membrane
